microRNA: gga-miR-92-5p
Species: Gallus gallus
Database: miRDB v6.0
Method: targets predicted by MirTarget, scored from 50 to 100; a score above 80 is most likely real

Predicted targets, score 80 to 90 (23):
DTNBP1 LSM12 LOC107052159 ADCY1 CABP7 GRAMD1B PPP2R2C SLC2A1 HOMER2 TNR COLEC12 RAB11B EFHC1 TPM1 LARP1 SYT13 HNRNPD TOB1 CYR61 SLC4A8 MICAL1 LOC107054461 PAX2

Predicted targets, score 90 to 100 (5):
EXOC6B, BEND4, GMIP, SIX5, FBXW7

Transcript models since retired from RefSeq, score 80 or more (13):
- XM_015273318
- XM_004950820
- XM_015286063
- XM_429188
- XM_015293503
- XM_015276240
- XM_015293500
- XM_420892
- XM_015300384
- XM_015300383
- XM_015275956
- XM_015282335
- XM_015299788
